Disease: dominant optic atrophy plus syndrome
Species: Mus musculus
Database: Alliance of Genome Resources disease annotations
Description: A syndrome characterized by visual loss and sensorineural hearing loss with onset in childhood and associated with other symptoms including; progressive external ophthalmoplegia, muscle cramps, hyperreflexia, and ataxia that has material basis in heterozygous mutation in the OPA1 gene on chromosome 3q29.
Identifier: DOID:0111340
Synonyms: AUTOSOMAL DOMINANT OPTIC ATROPHY PLUS SYNDROME; DOA+; OPA1-RELATED OPTIC ATROPHY WITH OR WITHOUT EXTRAOCULAR FEATURES; optic atrophy 1 and deafness; optic atrophy plus syndrome; optic atrophy with or without deafness, ophthalmoplegia, myopathy, ataxia, and neuropathy
Parent terms: is a autosomal dominant disease; is a sensorineural hearing loss; is a syndrome; is a Hereditary Optic Atrophies
Evidence codes: IEA electronic annotation

Associated genes (1):
- Opa1 (OPA1, mitochondrial dynamin like GTPase): implicated via orthology, IEA based on OPA1 (Hsa); IEA based on MGM1 (Sce), OPA1 (Hsa)
